Gene list: MP_ABNORMAL_PRIMITIVE_STREAK_ELONGATION
Species: Mus musculus
Database: MSigDB 2026.2.Mm, Mammalian Phenotype Ontology
Description: any anomaly in the process by which the primitive streak extends anteriorly and elongates towards the distal (cranial) end of the embryo to reach its full length
Exact source: MP:0012685

Members (11):
- Gdf3 (growth differentiation factor 3)
- Frs2 (fibroblast growth factor receptor substrate 2)
- Foxa2 (forkhead box A2)
- Lhx1 (LIM homeobox protein 1)
- Rab7 (RAB7, member RAS oncogene family)
- Zic3 (zinc finger protein of the cerebellum 3)
- Fgf8 (fibroblast growth factor 8)
- Otx2 (orthodenticle homeobox 2)
- Bptf (bromodomain PHD finger transcription factor)
- Smad2 (SMAD family member 2)
- Eomes (eomesodermin)
